Disease: bladder exstrophy-epispadias-cloacal exstrophy complex
Species: Homo sapiens
Database: Alliance of Genome Resources disease annotations
Description: A physical disorder that is characterized as a spectrum of anomalies involving the urinary tract, genital tract, musculoskeletal system and sometimes the intestinal tract.
Identifier: DOID:0080173
Synonyms: Bladder Exstrophy and Epispadias Complex; BLADDER EXSTROPHY-EPISPADIAS-CLOACAL EXTROPHY COMPLEX; exstrophy-epispadias complex
Parent terms: is a physical disorder; is a Epispadias
Child terms with annotated genes: bladder exstrophy (1)
Evidence codes: IAGP association of genotype and phenotype

Associated genes (1):
- TP63 (tumor protein p63): implicated, IAGP PMID:23284286
